Organism: Homo sapiens
Source: miEAA, NPInter mature

microRNAs (43):
hsa-miR-1-3p, hsa-miR-103a-2-5p, hsa-miR-122-3p, hsa-miR-1248, hsa-miR-1276, hsa-miR-1294, hsa-miR-1304-5p, hsa-miR-137-3p, hsa-miR-141-3p, hsa-miR-149-3p, hsa-miR-154-3p, hsa-miR-16-2-3p, hsa-miR-186-3p, hsa-miR-195-3p, hsa-miR-200c-3p, hsa-miR-206, hsa-miR-218-1-3p, hsa-miR-2278, hsa-miR-25-3p, hsa-miR-299-3p, hsa-miR-302b-3p, hsa-miR-302d-3p, hsa-miR-3116, hsa-miR-32-3p, hsa-miR-335-3p,
hsa-miR-363-3p, hsa-miR-367-3p, hsa-miR-377-3p, hsa-miR-4315, hsa-miR-450b-3p, hsa-miR-488-3p, hsa-miR-499a-3p, hsa-miR-513a-3p, hsa-miR-518a-3p, hsa-miR-527, hsa-miR-548p, hsa-miR-550a-3p, hsa-miR-613, hsa-miR-629-3p, hsa-miR-641, hsa-miR-659-3p, hsa-miR-92a-1-5p, hsa-miR-92b-3p

microRNA set: SDPR
